RASGEF1A (Homo sapiens): relations recorded in curated interaction databases

RASGEF1A interacts with ATP1A3 (BioGRID) [PMID 33961781]; GTF3C2 (BioGRID) [PMID 33961781]; MYO9A (BioGRID) [PMID 33961781]; NEDD4 (BioGRID) [PMID 19953087]; SLC23A2 (BioGRID) [PMID 33961781]; TEX10 (BioGRID) [PMID 33961781].